Disease: Peptic Ulcer
Species: Homo sapiens
Database: DisGeNET, all sources
UMLS: C0030920
Class: Disease or Syndrome

Score 0.3 or more (4):
GAST, IL1B, EDN1, HPGD

Score 0.1 to 0.3 (21):
CNR1, GSR, HMOX1, CDKN1A, CDKN1B, CDKN2B, CDKN2C, CYP2C19, ELN, GTF2I, CXCL8, LIMK1, MEN1, RFC2, S100A8, SLCO2A1, CLIP2, BAZ1B, GTF2IRD1, TBL2, CDC73

Score below 0.1, mostly text-mined (125):
TNF, TLR4, SERPINE1, ABCB1, PTGS1, ABO, SERPINB2, ACE, IL1RN, IL10, PTGS2, ALKBH1, NOD1, SLCO1B1, TBC1D9, AGTR1, CYP2C9, EGFR, IL1A, ABCC1, MT-CO1, MT-CO2, PPARG, SCT, TGFB1,
TLR2, VEGFA, FOXP3, DDX53, MIR146A, MTCO2P12, ADA, AGT, ALB, ATP12A, ATP4A, BCL2, RUNX3, CD14, CMA1, COX8A, CPOX, CYP1A1, CYP1A2, CYP2C8, CYP2C18, CYP2E1, CYP3A4, F2, FUT4,
GABPA, GGT1, CBLIF, GSTM1, GSTP1, GSTT1, GZMB, HRH2, IFNG, IL4, IL6, IL9, IL12B, IL17A, IRF6, KRAS, RPSA, LDHA, LTA, MIF, MMP7, MUC5AC, NFE2L2, PGC, SERPINA1,
PLG, MAPK1, PSEN2, PSMD7, SI, SST, ADAM17, TFF1, TP53, WFS1, TP63, MGAM, ARHGEF2, PPIG, COX5A, ABCG2, CHST2, ABCB6, RABEPK, LANCL1, EBNA1BP2, IL37, IL22, A4GNT, TREM1,
ASAP3, LXN, PLAAT1, ERVK-6, NOD2, IL33, GGTLC1, PCSK9, TAS2R64P, ARMH1, STING1, MIR155, MIR182, MIR204, MIR27A, MIR146B, MIR499A, GGTLC5P, GGTLC3, GGT2P, GGTLC4P, C20orf181, LOC102724197, ERVK-32, H3P28
